Paternal uniparental disomy of chromosome 6 syndrome
Homo sapiens, Orphanet rare diseases and associated genes

Paternal uniparental disomy of chromosome 6 is an uniparental disomy of paternal origin characterized by intrauterine growth retardation, transient neonatal diabetes mellitus, and macroglossia.

Identifier: ORPHA:96191
Parent terms: is a Paternal uniparental disomy syndrome

Associated genes (2):
- HYMAI (hydatidiform mole associated and imprinted): role in the phenotype, (not yet assessed)
- PLAGL1 (PLAG1 like zinc finger 1): role in the phenotype, (not yet assessed)
